primary coenzyme Q10 deficiency 5
Homo sapiens, Rat Genome Database disease ontology annotations

A primary coenzyme Q10 deficiency that has material basis in an autosomal recessive mutation of the COQ9 gene on chromosome 16q21.

Identifier: DOID:0070242
Synonyms: COQ10D5; COQ9-RELATED CONDITION; COQ9-RELATED DISORDERS; encephalopathy-hypertrophic cardiomyopathy-renal tubular disease syndrome; ORDO:319678
Parent terms: is a coenzyme Q10 deficiency disease
Evidence codes: IAGP association of genotype and phenotype

Genes annotated directly (1):
- COQ9 (coenzyme Q9): IAGP from ClinVar; IAGP from OMIM; IAGP from ClinVar PMID:16199547; 3 more
